Organism: Homo sapiens
Source: TFLink, small- and large-scale evidence (part 4 of 4)

Targets, continued:
VDR, MECOM, DEF8, SREBF1, FAM114A1, SRRM2, C12orf57, BFAR, RNF34, CDK2AP1, GRB10, GPR37, SCD5, RPP40, TBC1D15, DENND10, DOCK5, RPL7A, GCC1, QRICH1, EPS8, MYBBP1A, B9D2, SACK1G, FST,
FURIN, VPS52, DDX54, VPS11, PHYHIPL, CENPE, AQP1, MRPS25, DORIP1, KCND2, LAMB3, PIGB, PORCN, RALB, STAM2, BCS1L, RANBP2, PCYT1A, DAW1, PRR29, STEEP1, IFFO1, MAT2A, ZG16B, MTRF1,
GTF3C2, PFN3, WDFY3, WDR72, IPO13, H1-4, FNDC1, OLA1, DDO, PDHX, B3GALNT2, PHKA2, RBM7, TLK1, CHD1L, VCPKMT, RGS11, CCDC110, TTF2, OR2F1, SMARCD1, PDK4, TUBB3, CCDC122, MED28,
CCNF, SPTSSA, NPRL3, ACAD10, PEX10, VPS35L, SMIM36, ATP23, CPEB3, PMEPA1, NCBP1, ATP9B, GLRX5, PIP4K2C, PDCL3, MRPL54, FAABTP, CENPA, TMEM235, LMBRD1, DGLUCY, TLCD4-RWDD3, ENDOV, ITGA6, CDC20,
NBEAL1, PSD3, MC1R, DCAF6, IL1RN, KLHDC7A, PYCR3, CTNND2, ZNF35, ABCA7, KATNBL1, DSCAM, PAAT, DNAJB8, VCAM1, GCA, UBASH3B, MPPED1, LMF2, EML4, PSMC3, TRIM36, WSCD1, DNAJA2, CDIPT,
NACAD, CAPNS1, PRPF40B, BMP2, SFT2D2, ACAP1, SPAG6, IL3, GPM6B, UQCC4, JUP, DNAJC8, KIF21B, PYY, BARHL2, MYO18A, PTPMT1, ADSL, APOOL, MMP14, ANKRD63, ZSCAN29, TIAM2, RLBP1, AHSA2P,
SP5, TWF1, RASAL1, CXCL6, PATL1, MDH1, MIPOL1, RNF225, SYPL1, PHLDA3, RPRM, VPS18, CNTD1, DAZAP2, FAM110D, RPS6KA1, LIPH, PTPN21, FGFRL1, ATP5IF1, ACACA, CA1, PRRC1, NEUROG1, STXBP1,
ALG6, RTL5, FAM161B, HNRNPH3, IL12RB2, DENND4B, TAL1, SCCPDH, OFD1, ARHGEF10L, GDPD1, DNAJA3, LOC440313, PRR34, TULP4, SLIT2, ASS1, STX7, PTPRG, PDCD7, HAT1, MOSPD2, RAB39B, GMFG, FBP1,
MRPS31, CMIP, RCOR2, CD1D, TMEM203, FYB1, PRAF2, PRDX5, CORO1C, LGALS1, CHERP, TRPM6, BRIX1, ADGRB1, C2orf81, IL12A, CYB561D2, BCAP29, KLHL3, NBL1, TRPM3, TBCA, FAM117B, PLAGL1, GIT1,
FAM240C, AVPR2, CABP4, TBK1, PRSS56, GJB2, MED13L, ROBO2, XPA, BPIFC, LIME1, AP2S1, SART3, B3GAT3, PIP4P1, LITAFD, CCDC191, RIOX1, PPP6C, SKA2, PIF1, SLC34A3, ATP5PF, CTNNBL1, IGF2BP1,
HINFP, HARS1, RIDA, MRPL35, MDGA1, LCA5L, SYT12, NFS1, ALOX5AP, NUP210, CLVS1, RUFY4, GOLGA2, THSD4, SERF2, APOL1, SYTL2, CDS1, C11orf65, TNS1, MOSMO, SULT2B1, TRAPPC10, SCAPER, ZBTB2,
DHRS7B, NT5C3B, PRR15, PITX1, CMYA5, WFS1, TRAPPC9, INTS1, DRC10, MYBL1, KATNAL1, ASB7, MTG1, SLC16A9, EIF2B3, WDR93, ANO10, SOX5, H2BC18, PRR14L, GPR34, KATNIP, ZNF717, DCTN6, RDH5,
ZBTB10, KCTD21, MISP, HRK, NRAS, FAM227A, TXNRD2, CCDC7, BHLHA9, TP53RK, LRRC7, FUS, KMT5A, SZRD1, RIOK1, HBP1, SENP8, H2BC14, C12orf60, VARS1, ZNF829, BPTF, DNAI4, SPINK1, CCDC6,
STX5, ZNF415, GEN1, PLRG1, EMC10, POLD1, C14orf119, VSTM2L, PLEKHF1, HOOK2, PTPRM, TMEM51, CATSPERD, CLOCK, ZNF256, CMBL, DSTN, SERPINB1, CCND2, ATXN2L, SF3B2, LATS2, SLC30A10, SLC35A3, CCL5,
GPR119, ADAM32, MUC22, MT1E, SYCE2, TIMM44, CMC2, OAF, ARPC5L, SERPINF2, PCDH18, IFTAP, ZBTB44, RPL11, FERMT1, FIS1, P2RY1, ZNF865, SIAE, DHRSX, FAM24B, PITPNC1, SHROOM2, C6, IL18,
HMBOX1, CPLANE2, ZNF688, MYBPC2, EIF3F, POLR3H, HDHD5, C5orf22, C4orf46, OARD1, MTSS1, DLGAP4, CXXC5, ITIH4, MRPL48, YIPF7, PNPLA7, IGFBP1, CSGALNACT2, RNASEH2B, ORMDL3, RNF8, ZCCHC8, PRUNE1, SLC35F2,
PRPF31, CLCC1, SUPT7L, NFIC, H1-10, MEF2C, CDKN2B, QPCTL, RHOT2, GALNT9, RAPH1, SMC5, ZNF407, TRIP4, NPIPB2, DENND4A, SAMD3, KRT222, BTG2, WIPF2, PUS10, FBXL17, RHBDL1, NUCB2, RPS6KA5,
ADGRB2, LMCD1, TLX2, NKAIN4, CCT7, ERGIC2, EXOC3L1, CDKL2, ITGA10, WDR46, SCARA3, PJA2, POMC, ATG12, PIK3C3, CLBA1, IL27RA, C12orf76, CAPZB, DNAJC22, TFPI, RIN1, JDP2, TM9SF2, CDC42EP5,
RWDD1, NOTUM, IL32, SLC22A23, SYNM, IGF2BP3, CRLS1, XPNPEP1, TM4SF1, ARHGEF26, CRACR2B, TCP1, THG1L, ZNF579, EXOSC8, LYSMD1, METTL17, ZNF878, COL12A1, PCCA, PDIA2, LPCAT1, UNC5B, MYSM1, LYPD5,
ZFHX4, CXCL16, CCDC85C, AP4E1, PSMF1, SOAT2, POLR1G, EIF5A2, SLC30A1, SMURF2, TM2D3, CCDC50, DLX1, TMOD1, ELOVL5, OCLN, RAP1B, RBPMS, NIFK, IPO8, MAPK1IP1L, KIFC2, CCDC30, GRIN2C, FAAH,
ZNF331, CACTIN, UTRN, EXOSC7, PHF10, POLR2E, ZNF10, DENND5A, PEX5L, BFSP2, GJD3, SNF8, MT2A, RTEL1, XPNPEP3, KIAA1143, GDI2, SFI1, PEX2, GHITM, CDH24, NCR3, CLK1, ENTPD6, LRIF1,
TPCN2, HSPA9, PCNX2, PYROXD1, BCAT2, HDLBP, CDCA2, GDF1, ZNF283, ZMYM5, ANAPC4, SDHA, CDC5L, C19orf44, C9, PILRA, RPS6KA6, CFAP184, ZFP37, FGF5, NUP155, DENND5B, TMEM92, VAC14, SPEN,
RPL27A, DUSP14, C3, ZNF765, CALM2, MTARC1, GOLGA5, TRAJ46, DSP, SLC27A4, CAAP1, SEC24A, PRUNE2, GRHL2, CTIF, POMK, KRCC1, DHCR24, SMIM38, SSPOP, FCMR, ALOX15, SLC35A2, FILIP1L, FAM135A,
RPS20, PRDM4, CHRNG, DNASE1L2, CKLF-CMTM1, ZSCAN16, PUSL1, CD9, FBXW9, RALGAPB, SIAH2, RIT1, NPY5R, EXT2, ANKMY2, PGAP1, GFOD2, FAM86B1, IL7R, ISL1, PRIM1, DCLK1, XPC, ZBTB7B, CATSPERQ,
GPR150, USP46, HACD4, DZANK1, PLEKHJ1, CALR3, PPP1R7, CHSY1, RNF44, IFRD1, CSH2, TACR1, SRP9, ZNF140, ZNF469, AIF1L, SH3RF2, PITPNB, MRPS35, DYM, LSR, ELF1, C17orf107, ARF6, CCDC60,
PPP2R5B, PHYH, GNAL, SAA2-SAA4, CTU1, ARPC1A, SLC35A5, HELLS, DRC8, GPRASP3, FBXL3, GPX2, CYP4V2, ECPAS, RNF2, YBEY, MAF1, PRNP, ARL4C, ITPKC, TEF, TOMM70, CADM3, ACAP2, RAVER1,
ZFP1, STARD8, TMCO1, CHST15, ANK2, INHBB, MBNL2, GNA11, FIG4, RHOV, IGSF11, PANK3, CDR2, ZNF536, MYO1E, DIXDC1, SAR1B, SPARCL1, TSPO2, SAMD9, TSN, MAN1C1, TMEM141, CRTC1, FLT3,
DNAJC11, CCDC38, CEMP1, ZNF626, ETV4, TVP23C, RHBDD3, CASK, QTRT2, U2AF1L4, PHKG2, MUL1, TMEM44, CIBAR1, GGT6, CRYBB1, MCM9, NFYA, WDR33, ABHD17B, TENM2, RCN2, SDAD1, PLEKHG6, TREML2,
GCFC2, MEIKIN, TUBGCP6, ZNF609, PRPSAP1, COL2A1, ACCS, GALNT18, BRICD5, DCDC2C, KIF3B, SLCO2B1, ACTA2, HIC1, ZNF830, GPATCH3, DCP1B, CSTPP1, BCAS1, RNF123, LRRC69, CFAP410, MAGI2, AP3S1, PCLAF,
CCDC8, BRPF3, CCDC18, KLHDC10, ZHX3, DECR1, HDAC7, DNAJA1, ZSCAN5A, GTPBP3, SNAPIN, HAUS1, AP2B1, HSDL1, METTL18, MICAL1, TDRKH, AKTIP, ZNF678, SFR1, SDHAF1, SLC7A2, MCF2L, NAA35, DLEU1,
ITPA, MB, BAIAP2, MRTFB, PCSK5, LMAN2, NCMAP, MBNL1, URI1, ATG3, FKBP5, BEX5, BRINP3, GTPBP10, KIF21A, NFKBIA, ZSWIM7, CARMIL3, BMP2K, NQO2, HEMK1, NXPE3, ASCC1, SHC1, KLHL12,
PMS1, HNRNPLL, C8orf33, NBPF26, IER3IP1, CDS2, ZMYM6, PRDX2, ZNF404, MRGPRG, ANKDD1B, BTNL8, LRIG1, FRYL, SLC30A9, OTUD7A, RFX6, AIP, TOP6BL, NFE2, SCRN1, ERP29, LIG1, SNTG2, IQSEC3,
CYSRT1, MGAT2, IMMP2L, IL1A, DMAC2L, ZDHHC24, WNT9B, VCF1, HSPB2-C11orf52, ACOT11, IFT88, PCYT2, ADGRG6, IFT22, ZSCAN26, UQCC2, ZNF212, OPN5, JRK, MANEAL, JTB, IFT25, ENPP3, ALDH16A1, KBTBD2,
ANKRD22, OSGEPL1, ZNF699, SLC27A2, TMEM138, SLC50A1, DENND1A, TMCO6, NFE2L2, SNX8, GBP5, NTM, TRAPPC8, CHRNA4, PDPK1, LYZ, SDHAF3, MOB4, CUL7, DDB1, RARS1, CDA, PPT1, GNAT2, TMEM272,
SLC49A4, OLFM1, DDIT4L, ECHDC1, KIF11, SLC35H1, MPV17, ANAPC15, MTPAP, ABLIM3, KIAA1614, VWA8, ACSL3, SLC15A4, FARS2, PPP1R15B, UBXN4, ATP6V1E1, NR2C1, WARS1, TINF2, DNAJC1, MYO9B, MTMR14, PCMTD1,
EFNB1, SPATA24, KCNH6, MPZL3, CFAP298-TCP10L, GREM1, SOD1, NGRN, STX6, MFHAS1, MYO1C, IL21R, RNF149, RIPPLY3, DTNBP1, APBA2, MPST, TNKS, NEDD1, PLCG1, EEF1AKMT4, STXBP5, CIAO2A, RPL26L1, FAT4,
MRPS14, TMEM232, AKAP8L, PSMB8, CHDH, DPYSL3, SLC2A6, SFT2D1, ZNF473, CADPS, GSTA3, TSPYL2, PDLIM1, PC, GIPC1, CCNL1, ANKRD10, HOOK3, EMD, SERPINE2, RUBCN, TMEM219, RTL6, NECTIN3, BEGAIN,
MT-ND5, ACSF3, C9orf85, PROC, TRIM16, TOR3A, CNTN5, KPNA1, TXNDC15, CASKIN1, SHC3, ZNF593, TMED9, HOXD12, RAB11A, FADS3, PCIF1, ZNF439, SPMIP8, TBX1, MACIR, CRIPT, TMEM35B, FBXL19, POLN,
SLC25A30, PPARGC1B, FAF1, SERPINA1, ZNF551, PKN2, RPL26, MTR, MORN2, APOA2, GPAT3, TRAM2, PANX2, INAVA, SCAMP1, RINT1, ATP5F1A, CAB39, SULT6B1, ASTE1, RICTOR, HERC1, PTPDC1, CFAP210, SERINC4,
CPXM1, SYNGR4, YPEL4, KRTDAP, ZNG1B, PXMP2, PAG1, CLHC1, AHCYL2, RAPGEF3, RNF121, SMPD3, DLX4, ZNF781, PIN4, GUSB, SGPL1, CDCA3, CDC42EP1, ALG2, MKLN1, EIF4A1, ATAD3A, ZNF689, NAA16,
KCNK5, SPPL3, VANGL2, SH3BP2, SLC12A8, OR4D9, PCLO, MYPN, SHC2, RHOG, CYP39A1, SCP2, CCDC184, MRPS18B, NCK2, MFSD8, ZBTB26, RUNX3, SLC39A13, PDE4D, ATE1, GRIN2D, SCAF4, SERTAD4, SMIM15,
GGPS1, PRKAA2, FOXM1, CCDC137, PPP1R14C, SMR3B, SLC18A3, TBCB, MAP4K2, ZNF570, NDUFS2, HNRNPUL2, COL6A5, MPC2, ZNF747, FAM184A, TIAL1, STK16, ACYP1, LAMP1, RALA, GPER1, RAD17, FBXL20, CLASP1,
NIPSNAP2, MED11, P4HA3, DCLRE1B, CYTH2, EPHA4, ARV1, CALHM6, PODXL, AQP11, NFKB1, SLC38A9, DLG4, PNO1, MED25, SLC35G1, ZNF814, PSD2, SLC60A2, CEP170, RNASEH1, TICRR, IRF5, DOLPP1, GRID1,
CHST12, LZIC, COL1A1, GATAD1, STX16-NPEPL1, ZFP36, ALMS1, SMIM13, SLC31A2, LRBA, STOML2, EIF2B5, EHD4, BFSP1, RNF25, SPSB1, GNL3L, SLC48A1, USE1, MAP3K12, C19orf38, PTCD2, SMIM24, ROR2, PTPRQ,
HSPBAP1, TNFSF14, CCBE1, PCNX4, RTN4R, FASTKD4, MRPL24, DDX46, RPL30, RC3H1, ARL16, DTNA, CEP152, OSBPL8, APEH, TSNAXIP1, TBCC, EZH1, UBE3B, NIBAN3, PPP1R10, CTR9, TCF12, ZNF75A, SPTB,
TSSC4, C1orf52, PAAF1, CNOT6, ZNF548, MGMT, ECHS1, UBXN7, LRRC45, GREB1L, NSD3, NDNF, ZHX1, ETV3, WDR54, TRIM13, LDB1, FBXO24, PDCD5, AXL, IGFBP5, TTC5, CD72, B4GALT5, ST6GALNAC3,
GLRA3, GPR135, PPP1R3D, MBL2, NECAB1, GRAMD1C, RBFOX2, RCL1, SALL4, NPAS1, SLC66A1LP, RPP38, FUT5, NKIRAS2, CCDC62, SHPK, NAB2, NUP107, PBLD, HSPA12A, HCAR1, LPIN1, MYT1, CPE, SRPK1,
TTBK2, NEDD8, ECE2, PCBP4, TTF1, TGIF2, ST7L, SETD2, SLC38A12, NSD1, C5, ATP5PD, POLR1A, BHMT, CCDC125, POLR1C, TFG, HTR1D, RPS27L, KDM8, C6orf141, RFX5, RCAN1, CYBA, PSMD8,
NDC1, SAYSD1, PLD6, FKBP7, MYH15, C20orf203, ANKIB1, RMDN3, MOCS2, COXFA4L3, B9D1, LRRD1, APOBEC2, APPL2, PPARD, CYP2B6, PDGFA, FAT1, ATP8B3, XRCC2, MYO6, TPRG1, RNF224, THNSL1, E2F5,
CACNA1G, ENTREP1, RNLS, SLC39A11, IGLV1-40, PPAT, ALG3, ISM2, LIN54, KCNJ15, AK8, URGCP, MMP28, IFT52, THADA, TTC7A, FMR1, COQ10A, PCYT1B, INTS12, FNTA, SNX19, USP30, TOMM6, TSPAN8,
POLR2K, OSBPL9, GABRB1, CERS5, PARP14, RASSF5, POU2F3, COX7B2, ENTREP3, FAM53A, ADSS1, PIGO, STK11IP, DIRAS1, ZNF628, PDSS1, LY86, RYBP, LYST, ERP44, ARFGAP3, PIGH, HERPUD1, TRMT9B, DNASE1L3,
CHCHD10, CHRNA5, TSSK6, MRPL43, NSMCE2, DYNC1LI2, GJD2, RDH12, ADGRA2, SPCS2, TMEM132B, FARSA, TERF1, NFKBIZ, CLIP4, TMC5, CYP4F8, WNT2B, ZNF816, TMEM102, SLC35D1, PSRC1, KLHL28, EGFL8, POU3F1,
WDR19, CNR2, SELENOS, DEGS2, CLSTN2, INTS2, CELSR1, SIRPA, SMDT1, FXR2, PTPN6, IDS, BLCAP, TXNDC5, CIT, CUL1, DFFA, MT1X, TRMT1L, ATP6V1G2-DDX39B, SAA1, GRK4, MICOS10-NBL1, HJV, RPS6KA2,
ELK4, PTPRR, TRAJ49, PDGFRB, MRPL36, KRTAP5-7, IKBKG, TNFRSF6B, KRR1, AP2M1, TAFAZZIN, ZNF318, ZSCAN2, NLK, TMEM170B, SACK1A, KCTD6, PVALB, FLOT1, IFITM10, IQANK1, LRPPRC, DXO, AMACR, SHQ1,
CFAP45, NR5A1, PTBP1, FAM120B, RNF168, NUDT6, TTYH1, FAM241A, HIKESHI, ARL2-SNX15, UBE2T, ATP2B1, LMO2, COL20A1, LRRC32, COG8, CYB5R5, ADAMTSL2, NSFL1C, TLCD3A, PTCRA, KRT15, LRP11, GOLPH3, CCNG2,
LTA, EHMT1, UGDH, CYC1, NOL9, FBXL8, CDK5, TMX3, SEC14L1, DET1, ZC3H18, SOX13, RNF13, SLC25A28, PRR11, ENDOU, IVL, MAD2L1BP, CASP4, SNX11, ATP4A, IGSF8, OIP5, COMMD9, PARD3B,
MYC, DERL1, GRIK1, CCDC61, ZNF514, MSL2, TM9SF4, RASGRP3, PPIL3, DAGLB, ZBTB33, MRPS33, TEAD1, TMEM216, MT-CO3, SELPLG, AIFM2, ELFN2, TIMM21, CCDC134, MTMR11, MOB3B, HOMER1, FEM1B, CTCF,
SGK1, DHX37, YJU2B, ST6GALNAC1, ERI3, ELF2, MAX, SH2B3, COA4, TLDC2, TRAF6, VMA22, IQGAP1, PIK3CA, TMEM182, TARS2, MYO19, RNF144A, SFXN1, CACNA1S, PDE4A, ADD3, EFCAB14, FABP5, MSC,
ABHD1, SVBP, LTF, SHH, HSP90AB1, AKT1, GDPD5, SIK3, TFAP2A, TBL1X, ATRX, BRD8, SNX30, XPO5, CCDC126, ERBB3, SACK1B, TRAPPC2, SCRT1, N4BP1, DNTTIP2, DYNC2LI1, KCNJ11, ZCCHC24, ADA2,
TMEM144, R3HDM2, SLC25A13, KLF2, CCNYL1, UQCC1, GH2, MAP4K5, LEO1, MRPL30, ARMC6, DCANP1, PRPF3, LEPROT, CYP7B1, TOP2B, ICA1, CCNK, MUC3A, APOL3, CACNA2D1, ARHGAP31, STMN3, PAIP2, KIF5C,
UBE2G2, TMEM41B, CDKN2AIP, TMEM120A, PPIH, NAGK, RPS25, DENND4C, RNF38, FAM133A, CCDC102A, RASGEF1B, PCDHGA9, UBR1, ARID1B, BSND, RAB3A, NEU3, GRIN1, MID1IP1, TRMT61A, NIPSNAP3B, WDFY1, CDK8, EHD1,
YPEL2, PPP1R16A, ACSL6, MRFAP1L1, BRAF, CORO1A, MRPL47, PLEKHA4, KCNA2, PSMC5, VILL, HAVCR1, DERPC, CSF1R, SIPA1, GPX4, UTS2R, ICE1, ZZEF1, MLXIPL, CEP76, FAM13A, MAGOHB, AIDA, HHLA2,
SHISAL2A, TMPO, HRAS, VPS45, WDR45, TLL2, OGFRL1, SYNE4, ENTPD3, LRRC26, ITPKA, IL10, TRIM58, IFI27L2, TMEM123, FYCO1, S100A2, ODF2, GFAP, MUTYH, CDH15, SCHIP1, C15orf61, CALML4, HDAC9,
NCK1, KLRC2, TCN1, CAPN2, EYA3, CTDSP1, LHFPL4, TPRN, NUP35, CAPN13, MDC1, TRAPPC3, ATXN7L2, USP22, CHMP4B, ZNF606, SH3RF3, PPIA, FSTL5, DSCAML1, SERHL2, EPS8L3, GPRC5C, SLC25A53, VAPB,
FKBP10, PPP5D1P, HIPK3, CEPT1, CRX, USP38, TBKBP1, PTPN9, PTS, FKBP2, CDKAL1, OSBPL5, TRPM1, MKRN1, HEXD, RMI1, GPCPD1, COL19A1, UBE2L6, UBP1, ERCC3, ZDHHC15, MAIP1, GAS2L3, CD46,
ANKZF1, ZNF512, C1orf116, BRD7, ZNF141, GPSM2, ZNF524, CCT4, PREPL, ALKBH1, TSPAN10, OVOL2, GHDC, BBOF1, GRM8, GAS2, EDC3, HASPIN, CSF3, KL, ANKRD54, ZHX1-C8orf76, CAVIN1, ERBB2, DNAAF9,
MAFA, OXA1L, WDR62, TUBGCP3, CHST3, CASTOR1, DTYMK, ULBP1, BMPR1A, ATRN, CYP1A1, TJP3, RILPL2, COL16A1, CLPB, PDP1, JPH2, TACO1, GSC, MYEOV, METTL2A, H1-3, ATAD1, NDUFS3, KIAA1549,
THBS3, ANKRD34A, ZMYND11, UBE2U, ELMOD2, TMEM151A, ZNF302, SRSF3, MCFD2, H2AC11, ORAI1, SPIN3, SCAP, MMAB, PRKCZ, PEX14, PSMB7, ZNF649, FAR1, ANKRD42, KLHL8, ETFDH, PPP1R21, POLI, LRRC59,
WWP2, ARHGEF11, ANO6, RARB, COX7B, INSR, TMEM126A, ZNF205, THBS1, STK40, P4HA2, BCL2L1, HSF4, TOGARAM1, TPT1, ATOH8, CRLF2, CTNNB1, CRTC3, ACP3, ZFAND5, EMC3, RBAK-RBAKDN, ABHD18, SNAP29,
STC1, AVEN, APC2, SH3KBP1, LYPLA1, TMEM39A, SOWAHA, ZNF70, HSPB1, CD24, SH3GL1, FIZ1, NBPF3, OXNAD1, DUSP22, CORO1B, ANXA2R, RBKS, RBIS, SYVN1, PPARGC1A, PSEN2, ANKRD20A8P, KCNJ3, RALBP1,
BAALC, SUPT6H, DNASE1L1, HCN3, UPRT, USP16, SRSF4, RAB2B, LDAH, TUBE1, ZFPM1, HMGA1, RETREG2, HCN2, COMMD1, ILF3, RUSC2, FAM193A, ZCCHC17, ZNF568, C3orf22, NUFIP2, ITIH1, MAPRE3, METTL14,
DNAH14, ATP5PO, YPEL3, ZNF596, PMM1, PRIM2, NFU1, GBA2, LAMTOR3, NEDD4L, SLC66A1, HAUS8, RHOF, ANKLE2, INPPL1, FHDC1, SEMA4F, ACADS, SLC25A17, IQCC, NAPSA, ZNF528, MLF1, POLE4, ZNF788P,
EEF1D, CCRL2, XRRA1, PIGM, VAMP2, TRIP6, GNL2, FARP2, PPM1L, EGLN2, RNF152, VPS4A, WBP2NL, TRIM4, PDZK1, CCDC78, PHLDB3, SMG7, PNMA8B, OVOL3, SPATA20, AP3D1, IMPA1, FBXO10, MGAT4A,
CDK14, KLHDC8A, EDEM3, FKBP8, ZNF395, PTPRCAP, EPHA6, PARL, ZNF764, TMEM9B, FBXO44, FAM90A1, INPP5A, RIMOC1, OXSR1, RPL12, RAPGEFL1, ZNF611, ATRNL1, RAC2, IGKC, HRCT1, LAPTM4A, SNRK, B2M,
BMP8A, NEU4, RFFL, TFB1M, GDAP1L1, RABGAP1, CAVIN3, IFT56, NUDT16, NOS3, ANP32E, RAD23A, NT5M, BCOR, WDR35, BASP1, TPRX1, RRAGD, RPS17, NABP1, FAM111B, CARD8, MEGF9, STAG2, SLC47A2,
CUL5, ARL1, JPT1, NCOR2, PYCARD, PLBD2, SDHAF4, UBE2M, TRIM56, CDC14B, APLP2, VPS9D1, EWSR1, DYNLRB1, B3GALT6, PDE8A, KIAA0586, GPAM, ZNF646, LAMB2, LZTR1, TASOR2, USF1, SAMD13, EOLA2,
NAALADL2, RFK, CWF19L1, DNAAF19, OSCP1, TOR2A, GLCCI1, ATP11B, ZNHIT3, TNFSF13, CCDC182, ARL2, ZNF77, MST1, TPD52L1, GINS1, RCC2, SMC2, COX6B1, MORC3, CENPL, ADGRE5, DDX55, MAU2, PCNA,
PHF19, GLIS2, DNAAF3, ALG1L1P, PHYKPL, RASD1, KCTD17, SYP, THEM6, MARS1, PPP2R5D, PACS2, ODAD3, ARSD, EPS8L1, ADAM20, CCND1, C8orf34, IL16, ADAM19, LANCL1, ARHGDIA, ATP6V1E2, TMEM259, MON1B,
ANKS6, PTGR3, GLIPR1L2, CTNS, CHMP7, B4GALT6, GMEB1, IGLV4-69, KAT2A, IL13RA1, CEP295, MRPL22, APBB2, EVC2, IL22RA1, ADAMTS14, WDR24, PRDX1, CHRDL1, PEMT, PDE7B, GRIA4, HDHD2, RECQL4, RAF1,
TMA16, DKK3, TM4SF19, SLC38A4, LARP1, ARK2N, ASB8, EFTUD2, FSIP2, TRIM3, ZNF136, TSHZ1, E2F8, SANBR, DNTTIP1, GCSAM, TRAJ43, NKIRAS1, TMEM185B, OTUD4, KIAA0753, TSPAN13, NRBP2, CDK10, CD19,
GFY, EXOSC4, GSTCD, NDUFC1, TESPA1, SLC36A4, WDR49, HSPB9, LYSMD4, SPRR1B, TWNK, SPTBN5, PWWP2B, GLT8D1, SRP68, RPS21, INS-IGF2, LLPH, VSIG10L, PLAU, CPA4, SEL1L3, SKAP1, PSMC1, CYBRD1,
FOSL1, OGFOD3, CITED4, MARVELD2, VPS50, BSCL2, BIRC6, LOC400499, RHOBTB3, CYP2W1, FAM43A, CPNE2, TAF5L, AP3S2, TFE3, CRIPTO, RSRC2, FBXO17, NR2F1, ZNF572, ZNF547, SMAD6, TENT2, SYCP2, DUSP18,
TMEM191B, PALM3, GNA13, MRTFA, OXSM, MYH10, MSMB, GRPR, TYMS, REXO1, MAP2, MBOAT7, BAIAP2L1, AREL1, JADE3, PTPN7, NPHP4, MED15, COQ9, TPM2, CDYL, MAP1S, ADGRD2, ASB9, STARD4,
KLHDC3, ZNF771, SC5D, KRTAP2-3, ZBED4, LAS1L, EPCAM, BCL3, MS4A7, PRKDC, ZNF557, DCUN1D1, RNF115, AOX1, TOX3, RIPK1, OR51B6, KLHL23, TIMP1, PBXIP1, TMIGD2, ASIC3, INAFM1, EDARADD, CREB3L1,
RPUSD3, CANX, GNAI2, HES1, DIDO1, ARFGAP1, HIP1, PPAN, PCK1, STMN2, HNRNPDL, SSX2IP, FXR1, HGFAC, PDCD6IP, TSEN34, RBMS3, COX4I1, ANKRD28, ERGIC1, HLA-B, GNAZ, ARL14, MXD3, SYNGR2,
HYCC1, MEGF6, BAIAP2L2, CD164L2, DCAF8, ZNF658, VWC2, ACTN2, PTGES, USH1G, EDN2, HSPB8, THSD8, FARSB, FAM229A, MED19, KRABD5, ADGRL1, MICAL2, TFEB, CPNE7, SPATS2L, NDEL1, EIF2AK4, MRPL14,
ZNF408, GANAB, CAMKK2, NDST3, ADAT3, ALDH1L2, KDM6B, PPP1R36, TMPRSS3, VWA3B, ZBTB46, METTL21A, CALY, LIF, LEMD3, ESRP2, FBXW2, MRPS6, PIGZ, CDKL1, CCDC198, SORBS2, TCEA1, DZIP1L, MEX3D,
C18orf54, MACROH2A1, ZNF655, CAPZA2, UFSP1, ETV2, PRR7, GPHN, IL20RA, ATP6V1G1, CBX4, AFF4, TCEAL4, ANKRD29, MATN1, ZNF576, WDR97, TBP, TOP3A, KCND1, ZNF713, EN1, NRBF2, NOL11, LTBP1,
UBE2A, SECISBP2L, COPS6, COLEC11, JMJD4, H2AZ2, FBXO34, CENPI, WDR88, TRAPPC2L, PGBD1, NOP2, UNC119, ISOC2, KCNH2, HELZ2, TADA2B, POTEF, GALC, COLGALT2, PALLD, C2CD2L, IDH3A, ELMO2, USHBP1,
DIO3, POGLUT2, ZNF239, TMEM59, EFCAB6, TBC1D5, CNOT8, GPATCH1, BACE2, LRRC63, CDK1, CTHRC1, PTP4A2, CDK17, TAPT1, FBXO7, RBM28, DNAJA4, BPIFB1, ZNF37A, MYO1A, GCAT, CCDC112, APLN, HEXIM2,
SCN3B, PFKFB1, NIPA1, LENG1, PLSCR4, RAP1GAP2, TRIM44, KLK6, MEMO1, DNAAF11, CMTR2, WDR73, ZNF614, DCAF15, PPP1R42, UBQLN2, MPLKIP, HINT3, JAKMIP1, RHCE, ZBED6, C8A, CD300LG, EXOC7, ZSCAN30,
FLI1, PMPCA, PSMD12, ANXA7, PBDC1, AZU1, HSDL2, QRSL1, DECR2, CALB2, ERCC8, CIROP, CLEC3B, RBM19, ZNF581, CATSPERB, NLRP10, TSPAN19, FAHD1, ZNF417, CFL2, PRKAA1, CPNE4, KDSR, NAA60,
YJU2, RTP4, DDX3X, FGFR4, DCAF12, UFD1, TMEM106B, STEAP4, GCH1, CYP4F11, MYCN, NAPA, SLIT1, FNBP4, MYL10, C11orf71, NUP43, RNF207, ICE2, AP1B1, PAFAH1B1, PNRC1, LIMK2, MREG, FUOM,
TMEM106A, NHSL2, VRK3, CD79A, DDX52, FCSK, NLRP12, MBD2, NT5DC2, DNLZ, SPMAP2, INTS6, SPAST, DYRK2, TBX10, TRMU, SLC38A11, C17orf67, ITGA7, KLC3, EXOC6, SEMA3D, EEF1E1-BLOC1S5, ABI2, LEPROTL1,
CRAT, PLEKHF2, NAPB, AKNAD1, SLC25A36, SNTG1, PON3, TBC1D10A, QNG1, TMIE, SIRT2, SACK1C, SLC16A4, FLT1, IL34, PPP3CA, ATP6V0D2, HEBP1, SORT1, PRDM11, CIAO3, CAMK2B, FNTB, PUM1, AMPH,
SLC10A2, EIF4B, WNT5B, TOR1B, ENPP2, SIRT5, ZSCAN9, ATP5F1B, TONSL, ANKRD6, POLE2, HTR3E, CDH1, TMT1B, PTP4A1, CDK16, THAP5, SLC27A1, VMA21, PIH1D1, ZNF518A, EGR4, MT3, WASF3, OTX1,
GRHL1, VIPAS39, ASB15, ANP32A, ASF1A, NOP58, BLOC1S5-TXNDC5, RPL27, CHD2, RUNDC3A, MAGED1, FHL1, FCHO1, DNASE2, MAEA, NKX2-1, BRINP2, CCND3, LAMP3, UTS2B, CYP27C1, MAPDA, TMEM38B, GUCA2A, GDAP2,
USPL1, MRPL9, CD33, DUSP13B, FBXO38, IGLV6-57, TRMT6, TTC14, CBR1, ANAPC13, UQCR11, PIAS2, ACTR3B, ABL1, N4BP2, ATF7IP2, AHNAK, DENND3, CEMIP, MAP3K9, TNFRSF10A, KIFC1, GTSF1, CNST, CAV2,
IL17RD, ZNF654, SFTPB, ADORA2A, KRABD2, PDLIM2, POGLUT3, RERG, ZNF483, SSTR3, GRK5, FZD5, IL17RC, GJB1, CTDSP2, ARIH1, DIS3, CPA5, PDXDC1, CXCR5, YPEL1, RPL24, MAPKAPK3, CCM2L, PPA1,
DIAPH2, OR51Q1, RGS17, RAB3B, RASA3, EFNA1, KRT8, ZNF773, TMED5, SNRNP70, SLC7A9, SPAG8, AP1AR, RPL36, ARHGEF12, DDX17, P2RY2, TNFAIP1, GTF2B, LHB, ITGA2, TERF2, IFT46, PEX16, SLC12A1,
ERI2, FAM81A, APOL2, ARRB1, MTHFD2, AP3B2, SCLY, STAMBP, ITGB2, TRAV6, TNNC1, CYB5R3, PGD, SUCLG2, LINGO1, HAS1, TBC1D12, POMT1, SLC25A16, ZMYND15, SLC25A32, SLC22A11, SPAG4, CYP4Z1, VARS2,
MED31, HLTF, NOL4, THAP10, PHB2, SERPINB7, MRPS23, TNK1, UQCRQ, NR1H3, HADHA, STK32C, LSS, CASKIN2, TMEM69, LRRC37B, AGTPBP1, ASGR1, EXTL3, S1PR2, SLC19A3, DTNB, PIGY, GPR148, AFAP1,
ZNF175, WFDC2, RPS27A, CCNB2, ZBTB17, INTS9, VAMP1, SPIRE1, TNPO1, PHF11, BNC1, RPS6KL1, SNCG, STIP1, LURAP1, CSF1, PIGF, FAM149A, TXNIP, ZFPL1, TSPYL4, DIABLO, LZTFL1, LTBP2, GPR174,
PGS1, NCLN, ZNF770, KMT2B, PLEKHG4B, TMEM33, APEX1, OR8K1, MYEF2, ARG2, INO80B, SVOPL, CHLSN, PDCD2L, SPECC1L, RAB11FIP4, TG, IFIT1, FDXACB1, BET1L, ZBTB45, PPM1N, HLCS, FEN1, EBF4,
RAD54L, DGUOK, APOM, ADCYAP1, CBFB, PLA2G4C, SEMA4D, GPATCH8, DIS3L, CCDC24, HSBP1L1, MRPS10, USP37, PKNOX2, LARP1B, FRMD6, RPL37, GADD45B, UACA, LRRC73, RRM2, RBBP7, METAP1D, RAB35, NUB1,
TPRKB, NHLRC2, ERN2, SLC25A15, CACNB1, DMGDH, F13A1, CPB1, ABCF2, DMBT1, MARCHF11, LGALS3, IGLV1-47, USB1, NXT1, NAA38, ANKLE1, TMCO4, SRRM1, FXYD3, TSR3, HP1BP3, ZNF510, MC5R, RAB11FIP2,
EXOC1, P2RY8, YEATS2, NAMPT, GNG10, TMEM37, PNMA1, BCL10, LLGL2, ARHGAP5, OSTC, SCYL3, HOXB5, TBC1D22A, SFXN4, PLCB3, NPEPPS, HAUS2, WWP1, RNF19B, GMEB2, DOCK6, PSIP1, SPOCK3, FSCN2,
SOST, CXorf38, NPHS1, RPS4X, ARHGAP21, PRKD2, OGFR, COL27A1, GGA2, NDUFA3, PCGF3, TGFBR3, ANKRA2, SAP30BP, ARSL, KCNH8, SQSTM1, TRAF3IP3, ZNF322, TMEM222, ITFG1, RPL36A-HNRNPH2, SNX33, GIN1, WDR82,
CENPC, TMEM217, IFFO2, KCNG2, TTC23, RPL39L, ROCK1, SOWAHD, RASSF10, CENPB, CXCR1, PMEL, ADIG, NDFIP1, DVL3, TRABD2B, HELZ, NT5C2, ACOT2, FGF20, ZNF550, BCL2A1, GSR, TMEM52, BBS4,
NEMP1, METTL15, MUC1, ISL2, TOP1MT, TPGS1, GUK1, CREB3L2, GBA1, ACER2, NFXL1, AKR1C3, NLGN1, SMG1, ATP5MC1, PMP22, CFAP53, CCDC148, JSRP1, UMOD, KIAA1191, MICALL2, FAM53C, SNX12, NDUFA7,
OXCT1, ZNF696, PSMD5, ARNT, ANGPTL8, KCNK17, NFYC, CCDC71, SWT1, SLC29A3, PLPPR2, SEC11C, ANKRD23, KHDC1, FAM151A, PPP4R3A, PPP4R3B, LSM10, BSG, STK17A, PCDH1, GPR157, MEIOB, CSNK1G2, LZTS1,
PLS3, ST3GAL1, ZNF700, MSRB1, CCDC85A, CCDC121, SAA2, DUS3L, ABCC5, KHSRP, CALB1, SGPP2, ACSL4, SLC26A6, THSD7B, PAFAH1B2, MRPL27, LMNA, CEP15, RPAIN, SLC16A14, NDUFV1, CLN3, RILP, HPN,
POLR1D, NRSN1, DCDC2, SENP3-EIF4A1, SF3B3, WBP1, TENM3, DNAJC28, ZFP64, HTD2, COG5, ZNF264, LONRF2, MARS2, GPR27, NDUFB6, ATP6V0E2, SELENOM, RPS6KA4, GALNT12, TACC3, TEFM, OTOP2, CCDC42, TTC3,
PRPF38B, PRRG1, CDC16, ZNF736, BTG3, CRYBG3, LPCAT4, TMEM184B, UNC93B1, GOLM1, BLTP3A, HOXB3, PSMA4, GEMIN6, BMERB1, NHLRC4, AKAP8, USP10, CYP26B1, PARD6A, DAB2, MDP1, LRRC75B, MPZL1, TEAD4,
UBE2J1, LRRC36, UTP15, ZNF17, SRSF7, MTAP, RCSD1, FBXL2, ALDH2, PIDD1, NLRC5, NRM, VSIG8, GSTK1, STX12, HMX3, MRPL50, FLVCR1, TSPAN17, PRAG1, TTLL7, STING1, TRAF7, ERAP1, ERVK3-1,
EXOSC2, TLCD4, RYR3, PLD1, RNF186, SLC2A4, ANKRD20A4P, HSPB2, RBM12, PARG, DYRK1A, DUS1L, ABCC3, GPS1, DAO, SUV39H2, ARHGEF7, MC3R, PYGB, SYNPO, DYNC2I1, EEF1A1, POR, CCNJL, STK24,
TUT1, ATXN7L1, C6orf89, RAB5IF, DUSP11, MERTK, SMIM26, DNAJC13, COPS9, ASXL2, LBX2, ZMAT5, RIPOR1, ZNF83, ENKUR, ZSCAN23, XIAP, NDUFB4, PLAAT4, PSMA6, TRAJ22, GGNBP2, PTPN11, SLC46A3, DDN,
KLHL2, YIPF6, SLC1A5, OLFM2, BAK1, NPL, CPSF4L, TOR1A, RMND5B, IL17D, NSMCE4A, HIGD1A, ASXL1, SPIN2B, ELAVL3, BCAM, MED30, PKIG, CREB3, SH3BP5, COL9A3, PHAF1, GFUS, ADAM2, CDCP1,
SEMA5B, ARHGEF2, IL11, NINJ1, MBD1, LRP1, PARP12, TRBJ1-4, POU2AF1, BZW2, SYCE3, GNB4, AK2, COL1A2, CCDC12, GIGYF1, LILRB1, ARMCX3, RPS3, AKR1B1, MLIP, LTV1, PLEKHH3, C9orf78, PYGO1,
PROCR, RFESD, HINT2, RNF32, CHKA, OLIG1, PIGR, PCNP, PTPN4, IGLV9-49, CEP95, ACADL, ZNF766, TAOK2, AGPAT5, FAAP24, TRBV5-7, SUMO1, PLA1A, TMEM178B, MFF, FUT6, MDM2, POLK, LPIN2,
TARBP2, STXBP2, BTN2A2, SHISA8, MELTF, CSNK1E, DNAJC17, BOK, RPL15, PLCE1, FMC1, SKIL, MEX3C, URB2, ZNF418, ARMC7, TMEM255B, MYO7A, TRIM6, C6orf47, TPH1, MYOM2, CLIC3, RNF167, RPL32,
ZC3H6, RHOBTB2, ITGA3, OR6Y1, NRTN, CLDN23, ARHGDIB, CHRNE, RPS24, ZNF273, PPP1R12B, GTF2I, ABCD1, PPFIA2, RPP14, NMU, MMP25, LETM1, VPS16, CYP3A43, OSBPL7, ANKRD50, AKR1D1, HPS6, NOTCH1,
AMN1, PABIR1, OSTM1, RPL21, PCNX1, SLC4A1AP, C14orf93, SNX31, NTMT1, NHSL1, SSR1, LHFPL5, TAS1R1, CCDC3, IGLV3-19, ERAL1, FHOD1, GSK3B, TEDC1, RAPGEF5, GARIN2, RAB39A, RPL10, SEC24D, PTPRJ,
ZSCAN20, PPL, PDE12, NAE1, ELP6, WBP11, ADAT1, WNK1, C1orf146, LTK, C2orf42, MAFF, SYNE1, UBXN2B, PAM, SIM2, DYNC1I2, EIF6, ZFAND3, NINJ2, NME2, GPIHBP1, MMP11, SH2D4A, RBM4,
AACS, SMARCE1, PUS7L, ABHD8, FBXO16, MRRF, TSPAN5, NWD2, NR1D1, EED, MEF2B, NPC2, MARCHF10, RCAN2, PRICKLE2, YWHAB, UBE2E1, PIM2, FGFR1, RGS19, RPL39, CINP, CNTNAP5, NRN1L, MTURN,
TBXA2R, ANXA8, MAGEF1, MMP19, ADAMTS15, ZGPAT, MVB12A, ZBTB1, C17orf75, DHPS, CHMP4A, MLLT1, LRSAM1, TRIP12, DDX39B, TEX38, MDH2, SIRAL1, NCOA6, ARID5B, KIF4A, TC2N, TRIM35, MTTP, ZNF500,
ZBTB34, POU5F1B, TMEM80, BAIAP3, WASHC2A, ITFG2, RBM42, STRIP2, FOXRED2, C1orf216, CSNK1G1, BUB1B, TMEM240, SNUPN, TRIP11, CENPS-CORT, OGDHL, PDE1C, HACE1, SULF1, ZNF582, TNRC18, ORC3, TRPS1, ACAN,
CDH17, TNFSF15, LTB, PAICS, TMTC4, SLC67A2, CAMLG, UTP3, KCNE4, ZNF623, ST6GALNAC5, COPS5, PFKFB2, ZAR1L, RAB4A, FDX2, NEO1, CELF2, TMEM184A, SEMA6A, GALK2, FOLR1, CTF1, ZDHHC17, PCED1B,
MED12L, ATG101, ZNF670, NSA2, CSAD, USP21, WDR47, TLR2, MAN2A2, MYORG, RBM22, DNAJC25, API5, FGGY, MTFP1, LAMP2, RBM12B, FOXL1, PIWIL4, MTMR9, UBE2F, DYNC2I2, MOB1B, LCN8, EPHX2,
GNB1L, PTGER2, CREB3L4, TFRC, LMTK3, AKAP13, SOWAHC, BYSL, SLCO3A1, TRAFD1, C1orf50, ITM2B, NOCT, SS18L1, RSPH14, HYI, C1QTNF9B, IER5, FAM222A, ZDHHC1, CLASP2, ZNF526, DCLK2, IGSF9, PYM1,
TMEM140, NUP88, CRYBA2, SETD9, MSH2, OTUD7B, HAUS3, CLDN9, CCDC80, MACROH2A2, ENOPH1, UTP18, SOX14, TENT5C, CIB2, NRXN3, CNNM1, NKAP, NCOA1, GNB1, XAB2, PIGU, AQP6, UPP2, SLC37A2,
RNH1, NEIL1, ZMYM1, TBC1D7, TMED7, ADCY4, SHOC2, DNAJC18, CIDEA, ODR4, ZNF549, ALDH1B1, TMEM179B, DUSP4, AUTS2, MIDN, TARS1, HOXC11, TBC1D4, AHCYL1, ARL6IP5, PABPC1L, TIPE2, BRAP, DNAJB1,
HSD17B10, BIRC5, ALDH1A1, COQ4, PRSS27, C22orf39, RRP36, IRAG2, COL22A1, LRFN5, JAK3, ZC3H14, HIPK2, AADACL3, ZNF3, FXYD7, RGS6, LIMD1, TREH, MAP3K1, RAET1E, GVQW3, CPSF7, STARD5, PPP6R1,
RTF1, SNRNP27, SNAP47, RNPEPL1, NLRP11, NXNL2, OCIAD1, UBC, TNFSF10, FSAF1, GFRA2, RUSF1, GRIP2, CAST, ATG4A, PHACTR4, SLITRK3, QKI, SNX16, UCP2, GFI1B, CYP7A1, TMEM125, CHD1, DOCK9,
USP13, BTN3A3, CRK, SPAG16, TCTN2, TMCC3, UBE2S, PRSS12, SLC39A14, CNDP2, CASP10, CBX7, CORO2A, HMCN1, GNPTAB, TSC22D3, TBXAS1, MSRB3, FDPS, PSMD11, PABPC1, RPAP2, CALHM3, RAB20, FBXO4,
SNTA1, LILRA1, FAM78A, SH2D7, WDR36, RAD9B, NLRC3, BCL7A, EDRF1, TUBB4B, VPS13B, KLHL22, FIRRM, GTF2E2, H2AC25, MAPK9, SPATA13, AIMP2, PRKCE, PPP1R15A, SLC75A1, GAN, EOLA1, SSC5D, UBOX5,
BANP, ZNF800, GPR176, SHISAL1, FAM149B1, EVI5L, SCAI, PCGF2, STK17B, CCL27, ZNF316, ACVR1, SLC38A2, FIGNL1, VAT1, MAPKAPK5, TSTD2, GARIN4, FRMD5, SAFB2, COL13A1, IKZF1, TMC6, PTMA, TSC1,
SLC35G2, KCNT2, SMTN, TK2

Transcription factor: ZEB1 (zinc finger E-box binding homeobox 1)
